# MP_SHORT_RADIUS

Organism: Mus musculus
Source: MSigDB 2026.2.Mm, Mammalian Phenotype Ontology

reduced length of the short bone of the lateral forearm

Members (41):
- Adamts17 (ADAM metallopeptidase with thrombospondin type 1 motif 17)
- Bpnt2 (3'(2'), 5'-bisphosphate nucleotidase 2)
- Chkb (choline kinase beta)
- Col2a1 (collagen, type II, alpha 1)
- Egr2 (early growth response 2)
- Evc (EvC ciliary complex subunit 1)
- Evc2 (EvC ciliary complex subunit 2)
- Evx2 (even-skipped homeobox 2)
- Fbn1 (fibrillin 1)
- Fgf18 (fibroblast growth factor 18)
- Fgf9 (fibroblast growth factor 9)
- Flnb (filamin, beta)
- Foxc1 (forkhead box C1)
- Gdf5 (growth differentiation factor 5)
- Gli2 (GLI-Kruppel family member GLI2)
- Gli3 (GLI-Kruppel family member GLI3)
- Hoxa11 (homeobox A11)
- Hoxd13 (homeobox D13)
- Ift172 (intraflagellar transport 172)
- Lnpk (lunapark, ER junction formation factor)
- Nabp2 (nucleic acid binding protein 2)
- Nipbl (NIPBL cohesin loading factor)
- Npr2 (natriuretic peptide receptor 2)
- Ofd1 (OFD1, centriole and centriolar satellite protein)
- Pappa2 (pappalysin 2)
- Pbxip1 (pre B cell leukemia transcription factor interacting protein 1)
- Pds5b (PDS5 cohesin associated factor B)
- Phex (phosphate regulating endopeptidase homolog, X-linked)
- Pkdcc (protein kinase domain containing, cytoplasmic)
- Postn (periostin, osteoblast specific factor)
- Prrx1 (paired related homeobox 1)
- Pthlh (parathyroid hormone-like peptide)
- Ror2 (receptor tyrosine kinase-like orphan receptor 2)
- Rpl38 (ribosomal protein L38)
- Sfrp2 (secreted frizzled-related protein 2)
- Slc10a7 (solute carrier family 10 (sodium/bile acid cotransporter family), member 7)
- Tbx15 (T-box 15)
- Tgfb2 (transforming growth factor, beta 2)
- Tnni2 (troponin I, skeletal, fast 2)
- Vkorc1 (vitamin K epoxide reductase complex, subunit 1)
- Wnt5a (WNT family member 5A)

Exact source: MP:0004355
